# negative regulation of somatic stem cell population maintenance (GO:1904673)

Organism: Homo sapiens
Source: miEAA, GO Annotations mature

microRNAs (1):
hsa-miR-145-5p
